Compound: SURONACRINE
Species: Homo sapiens
Database: Probes & Drugs

Targets (4):
- SLC6A4 (solute carrier family 6 member 4): biochemical pActivity 4.96
- SLC6A2 (solute carrier family 6 member 2): biochemical pActivity 7.16
- SLC6A3 (solute carrier family 6 member 3): biochemical pActivity 6.52
- ACHE (acetylcholinesterase (Yt blood group)): biochemical pActivity 4.49
